microRNA set: FAM208A
Species: Homo sapiens
Database: miEAA, NPInter mature

microRNAs (19):
- hsa-miR-125b-5p
- hsa-miR-16-1-3p
- hsa-miR-188-3p
- hsa-miR-200b-5p
- hsa-miR-200c-3p
- hsa-miR-320a-3p
- hsa-miR-320b
- hsa-miR-320c
- hsa-miR-320d
- hsa-miR-342-3p
- hsa-miR-369-3p
- hsa-miR-374c-5p
- hsa-miR-377-3p
- hsa-miR-429
- hsa-miR-4429
- hsa-miR-506-3p
- hsa-miR-655-3p
- hsa-miR-6866-3p
- hsa-miR-7-2-3p
